Organism: Homo sapiens
Source: Harmonizome dataset HMDB Metabolites of Enzymes
Set type: metabolite
Association: protein-metabolite associations by manual literature curation
Measurement: association by literature curation

Genes (34):
LIPC, MGLL, APOA4, PNLIP, SLC27A1, PNPLA3, PNPLA4, APOC3, CPT1A, PNLIPRP2, APOA1, DGAT1, LIPG, CETP, CD36, APOB, MTTP, LPL, APOA5, MOGAT3, CPT2, P4HB, LIPF, CEL, CPT1B,
DGAT2, LIPE, CES1, APOE, MOGAT1, LIPA, PLB1, PNLIPRP1, MOGAT2

Set: TG(22:0/18:2(9Z,12Z)/18:2(9Z,12Z))
Link: http://www.hmdb.ca/metabolites/HMDB46641
